Gene set: shell gland
Species: Homo sapiens
Database: Harmonizome dataset TISSUES Text-mining Tissue Protein Expression Evidence Scores
Description: 1: A glandular organ in which the rudimentary shell is formed in embryonic mollusks. 2: A glandular organ which secretes the eggshells of various worms, crustacea, mollusks, etc. (BRENDA Tissue and Enzyme Source Ontology, BTO_0001241)
Set type: tissue
Association: protein-tissue associations from automated text-mining of biomedical literature
Measurement: association by text-mining

Genes (50):
BPIFC, SLC35B4, SLC35A3, SLC1A4, SLC7A3, SLC13A5, ABCB7, RARRES1, COTL1, CALB1, SLC13A2, DSPP, OPHN1, SLCO1B3, CPOX, ACP1, DNAH8, SLC14A2, SOX18, MRC1, CNR2, SPP1, ESR1, RCAN1, PTHLH,
MANBA, SDF4, PSCA, GHR, ALAS1, CYP26A1, CA2, PGF, ACP3, SLC1A5, TRPC7, PTH, CASP2, CALM3, CALM2, EEF2, CALM1, GC, CBLIF, AHSG, HMOX1, ANXA2, PGR, AVP, GLB1
